Set: Congenital Hernia Of Foramen Of Morgagni
Species: Homo sapiens
Database: Harmonizome dataset DisGeNET Gene-Disease Associations
Link: https://www.disgenet.org/browser/0/1/0/C0265699
Set type: disease
Association: gene-disease associations curated from genetic association studies
Measurement: genetic association by data aggregation from genome-wide association and other genetic association studies

Genes (19):
- CCN2 (cellular communication network factor 2)
- IGF2R (insulin like growth factor 2 receptor)
- RHOA (ras homolog family member A)
- FGFRL1 (fibroblast growth factor receptor like 1)
- EPO (erythropoietin)
- PIM1 (Pim-1 proto-oncogene, serine/threonine kinase)
- WT1 (WT1 transcription factor)
- MYOD1 (myogenic differentiation 1)
- FREM1 (FRAS1 related extracellular matrix 1)
- DES (desmin)
- INSR (insulin receptor)
- WNT11 (Wnt family member 11)
- CCL2 (C-C motif chemokine ligand 2)
- STAT3 (signal transducer and activator of transcription 3)
- FOXF1 (forkhead box F1)
- IGF1R (insulin like growth factor 1 receptor)
- KCNQ5 (potassium voltage-gated channel subfamily Q member 5)
- GATA4 (GATA binding protein 4)
- FOXC2 (forkhead box C2)
